Organism: Homo sapiens
Source: Harmonizome dataset COMPARTMENTS Text-mining Protein Localization Evidence Scores
Set type: cellular component
Association: protein-cellular component associations from automated text-mining of biomedical literature
Measurement: association by text-mining

Genes (22):
- NAA25 (N-alpha-acetyltransferase 25, NatB auxiliary subunit)
- NAA15 (N-alpha-acetyltransferase 15, NatA auxiliary subunit)
- NAA10 (N-alpha-acetyltransferase 10, NatA catalytic subunit)
- NAA50 (N-alpha-acetyltransferase 50, NatE catalytic subunit)
- NAA16 (N-alpha-acetyltransferase 16, NatA auxiliary subunit)
- NAA30 (N-alpha-acetyltransferase 30, NatC catalytic subunit)
- PCNP (PEST proteolytic signal containing nuclear protein)
- SYS1 (SYS1 golgi trafficking protein)
- NAA35 (N-alpha-acetyltransferase 35, NatC auxiliary subunit)
- ARL8B (ARF like GTPase 8B)
- ARFRP1 (ARF related protein 1)
- SOX1 (SRY-box transcription factor 1)
- GRIP1 (glutamate receptor interacting protein 1)
- PTMS (parathymosin)
- BFSP2 (beaded filament structural protein 2)
- DNMT1 (DNA methyltransferase 1)
- TPM1 (tropomyosin 1)
- HTT (huntingtin)
- TSC2 (TSC complex subunit 2)
- PLK1 (polo like kinase 1)
- CDKN2A (cyclin dependent kinase inhibitor 2A)
- MYLK (myosin light chain kinase)

Gene list: n-terminal protein acetyltransferase complex
A complex that catalyzes the transfer of an acetyl group to the N-terminal residue of a protein acceptor molecule. (Gene Ontology, GO_0031414)
